phosphatidylinositol binding
Xenopus tropicalis, Gene Ontology annotations

Binding to an inositol-containing glycerophospholipid, i.e. phosphatidylinositol (PtdIns) and its phosphorylated derivatives.

Identifier: GO:0035091
Synonyms: phosphoinositide binding
Parent terms: is a anion binding
Aspect: molecular function
Evidence codes: IBA biological aspect of ancestor; IEA electronic annotation; ISS sequence or structural similarity

Genes annotated directly (1):
- mreg (melanoregulin): enables, ISS

Genes annotated directly: enables, IEA (47):
arhgap33 pld2 pxk snx4 snx29 snx21 hs1bp3 snx12 hgs tom1l2 stam2 snx22 snx11 kif16b gga1 tom1 nisch pld1 noxo1 gga3 sh3pxd2b ncf1 pxdc1 snx20 pik3c2b
snx7 snx10 snx8 stam snx3 snx15 snx6 tom1l1 snx30 sh3pxd2a LOC101733866 zcchc14 ncf4 arhgap32 sgk3 noxo1.2 snx25 zcchc2 snx24 pik3c2a LOC108645365 rps6kc1

Genes annotated directly: enables, IEA; IBA (14):
- aida (axin interactor, dorsalization associated)
- snx1 (sorting nexin 1)
- snx13 (sorting nexin 13)
- snx14 (sorting nexin 14)
- snx16 (sorting nexin 16)
- snx17 (sorting nexin 17)
- snx18 (sorting nexin 18)
- snx19 (sorting nexin 19)
- snx2 (sorting nexin 2)
- snx27 (sorting nexin family member 27)
- snx31 (sorting nexin 31)
- snx33 (sorting nexin 33)
- snx5 (sorting nexin 5)
- snx9 (sorting nexin 9)

Genes annotated directly: enables, IBA (32):
- LOC105945363 (extended synaptotagmin-1)
- esyt1 (extended synaptotagmin-like protein 1)
- plekhf1 (pleckstrin homology and FYVE domain containing 1)
- LOC116407959 (extended synaptotagmin-1-like)
- itpr1 (inositol 1,4,5-trisphosphate receptor type 1)
- LOC100487148 (extended synaptotagmin-1)
- itpr3 (inositol 1,4,5-trisphosphate receptor, type 3)
- LOC101732649 (extended synaptotagmin-1)
- pard3b (par-3 family cell polarity regulator beta)
- esyt2 (extended synaptotagmin-like protein 2)
- c2cd2l (C2CD2-like)
- pard3 (par-3 family cell polarity regulator)
- pitpnc1 (phosphatidylinositol transfer protein, cytoplasmic 1)
- pitpnc1l (phosphatidylinositol transfer protein cytoplasmic 1 like)
- LOC116411089 (extended synaptotagmin-1-like)
- itpr2 (inositol 1,4,5-trisphosphate receptor, type 2)
- sh3yl1 (SH3 and SYLF domain containing 1)
- LOC100493137 (cytoplasmic phosphatidylinositol transfer protein 1)
- plekhf2 (pleckstrin homology and FYVE domain containing 2)
- esyt3 (extended synaptotagmin protein 3)
- LOC116409673 (extended synaptotagmin-1-like)
- LOC116409817 (extended synaptotagmin-1-like)
- pitpnb (phosphatidylinositol transfer protein beta)
- LOC101732711 (extended synaptotagmin-1)
- pitpnb.2 (phosphatidylinositol transfer protein beta)
- LOC100493446 (extended synaptotagmin-1)
- pitpnm2 (phosphatidylinositol transfer protein membrane associated 2)
- LOC100492077 (uncharacterized LOC100492077)
- LOC116407976 (extended synaptotagmin-1-like)
- LOC100493597 (extended synaptotagmin-1)
- pitpna (phosphatidylinositol transfer protein alpha)
- LOC116407929 (extended synaptotagmin-3-like)
